Red blood cell (erythrocyte), Mandibular alveolar bone
Mus musculus, CellMarker 2.0

Cell Ontology: CL:0000232
Papers: Mapping the immune microenvironment for mandibular alveolar bone homeostasis at single-cell resolution. Bone research 2021 (PMID 33723232)
Tissue: Mandibular alveolar bone
Condition: normal

Marker genes (1):
- Hbb-bt (hemoglobin, beta adult t chain): experiment (PMID 33723232)
